Muraenesox cinereus: curated Gene Ontology annotations
Source: UniProt-GOA
Evidence codes: ISS sequence or structural similarity

follicle-stimulating hormone activity (molecular function, GO:0016913)
- cga (Glycoprotein hormones alpha chain): enables, ISS

extracellular region (cellular component, GO:0005576)
- cga: located in, ISS

follicle-stimulating hormone complex (cellular component, GO:0016914)
- cga: part of, ISS

G protein-coupled receptor signaling pathway (biological process, GO:0007186)
- cga: involved in, ISS

positive regulation of steroid biosynthetic process (biological process, GO:0010893)
- cga: involved in, ISS

regulation of signaling receptor activity (biological process, GO:0010469)
- cga: involved in, ISS
